# eukaryotic translation initiation factor 2 complex

Organism: Danio rerio
Source: Gene Ontology annotations
Aspect: cellular component
Evidence codes: IBA biological aspect of ancestor; ISS sequence or structural similarity

Complex of three heterogeneous polypeptide chains, that form a ternary complex with initiator methionyl-tRNA and GTP. This ternary complex binds to free 40S subunit, which subsequently binds the 5' end of mRNA.

Genes annotated directly (2):
- eif2a (eukaryotic translation initiation factor 2A): part of, IBA
- eif2s3 (eukaryotic translation initiation factor 2 subunit gamma): part of, ISS; IBA; ISS PMID:31836389

Identifier: GO:0005850
Synonyms: eIF-2; eIF2
Parent terms: is a protein-containing complex; part of cytoplasm
